# I cell disease

Organism: Homo sapiens
Source: Enrichr library Rare Diseases GeneRIF Gene Lists
Set type: genes associated with a disease
Resource: https://www.ncbi.nlm.nih.gov/gene/about-generif

Genes (33):
APOD CDC42 CTSB EZR GLB1 GNPTAB GNPTG IGF2 LIF MBTPS1 MCOLN1 MCOLN2 MCOLN3 MTOR MYO5B NAGPA NEU1 NEU4 PARD6B PDCD6 PDGFB RAB11A RAB8A SKIC3 SMPD1
SORT1 STX3 SYTL4 TMEM163 TNF TRPM1 VAMP7 VIL1
